GO term: positive chemotaxis
Species: Bos taurus
Database: Gene Ontology annotations
Description: The directed movement of a motile cell or organism towards a higher concentration of a chemical.
Identifier: GO:0050918
Synonyms: chemoattraction
Parent terms: is a chemotaxis
Child terms with annotated genes: chemoattraction of axon (1)
Aspect: biological process
Evidence codes: IBA biological aspect of ancestor; IEA electronic annotation; ISS sequence or structural similarity

Genes annotated directly (4):
- MET (MET proto-oncogene, receptor tyrosine kinase): involved in, ISS; IEA
- SCG2 (secretogranin II): involved in, ISS (occurs in eosinophil); IEA
- FGF10 (fibroblast growth factor 10): involved in, IBA; IEA
- BMP4 (bone morphogenetic protein 4): involved in, IEA; ISS

Genes annotated directly: involved in, IEA (42):
- A0A3Q1LIK8
- A0A3Q1M0J5
- A0A3Q1ME63
- ALKBH1 (alkB homolog 1, histone H2A dioxygenase)
- ANGPT1 (angiopoietin 1)
- CCL2 (chemokine (C-C motif) ligand 2)
- CCL3 (chemokine (C-C motif) ligand 3)
- CCL5 (C-C motif chemokine ligand 5)
- CORO1A (coronin 1A)
- CXCL10 (C-X-C motif chemokine ligand 10)
- CXCL17 (C-X-C motif chemokine ligand 17)
- DEFB1 (beta-defensin 1)
- DEFB10 (beta-defensin 10)
- DEFB12
- DEFB13 (Beta-defensin 13)
- DEFB2
- DEFB3 (defensin beta 3)
- DEFB4A (defensin, beta 4A)
- DEFB5 (defensin, beta 5)
- DEFB6 (defensin beta 6)
- DEFB7 (defensin beta 7)
- EBD (enteric beta-defensin)
- FGF2 (fibroblast growth factor 2)
- FGF7 (fibroblast growth factor 7)
- G3MXI5
- HGF (hepatocyte growth factor)
- HMGB1 (high mobility group box 1)
- HMGB2 (high mobility group box 2)
- LAP (lingual antimicrobial peptide)
- LOC100296670 (beta-defensin 107A)
- LOC112444617 (beta-defensin 109-like)
- LOC112444619 (beta-defensin 130B-like)
- LOC132344086 (beta-defensin 103A-like)
- LOC789175 (beta-defensin 103B-like)
- O18815
- PGF (placental growth factor)
- PLXNB3 (plexin B3)
- PTPRJ (protein tyrosine phosphatase receptor type J)
- SCRIB (scribble planar cell polarity protein)
- TAP (tracheal antimicrobial peptide)
- VEGFA (vascular endothelial growth factor A)
- VEGFB (vascular endothelial growth factor B)

Further genes annotated to more specific terms (1):
WNT5A
